Organism: Homo sapiens
Source: miEAA, miRTarBase mature

microRNAs (60):
hsa-miR-103a-3p, hsa-miR-103b, hsa-miR-1247-3p, hsa-miR-1292-3p, hsa-miR-1294, hsa-miR-146b-5p, hsa-miR-15a-5p, hsa-miR-15b-5p, hsa-miR-16-5p, hsa-miR-1827, hsa-miR-1910-3p, hsa-miR-192-5p, hsa-miR-195-5p, hsa-miR-215-5p, hsa-miR-2467-3p, hsa-miR-25-3p, hsa-miR-32-5p, hsa-miR-339-5p, hsa-miR-34b-3p, hsa-miR-3612, hsa-miR-3614-5p, hsa-miR-363-3p, hsa-miR-3661, hsa-miR-367-3p, hsa-miR-376a-3p,
hsa-miR-376b-3p, hsa-miR-377-5p, hsa-miR-424-5p, hsa-miR-4257, hsa-miR-4325, hsa-miR-4524a-5p, hsa-miR-4524b-5p, hsa-miR-4535, hsa-miR-455-3p, hsa-miR-4649-3p, hsa-miR-4722-5p, hsa-miR-4768-3p, hsa-miR-4776-5p, hsa-miR-497-5p, hsa-miR-503-5p, hsa-miR-6086, hsa-miR-6134, hsa-miR-631, hsa-miR-646, hsa-miR-6499-3p, hsa-miR-650, hsa-miR-6500-3p, hsa-miR-6511a-5p, hsa-miR-6516-5p, hsa-miR-6808-5p,
hsa-miR-6838-5p, hsa-miR-6893-5p, hsa-miR-711, hsa-miR-7703, hsa-miR-7854-3p, hsa-miR-890, hsa-miR-92a-3p, hsa-miR-92b-3p, hsa-miR-93-5p, hsa-miR-940

microRNA set: ZNRF3
